Organism: Mus musculus
Source: miEAA, GO Annotations indirect mature

microRNAs (1):
- mmu-miR-1905

microRNA set: canalicular bile acid transmembrane transporter activity (GO:0015126)
